Gene list: MP_DECREASED_B_1A_CELL_NUMBER
Species: Mus musculus
Database: MSigDB 2026.2.Mm, Mammalian Phenotype Ontology
Description: reduced number of the B-1 B cell subset bearing the CD5 surface marker
Exact source: MP:0008168

Members (43):
- Arhgap17 (Rho GTPase activating protein 17)
- Arid3a (AT-rich interaction domain 3A)
- Atp11c (ATPase, class VI, type 11C)
- Bach2 (BTB and CNC homology, basic leucine zipper transcription factor 2)
- Blnk (B cell linker)
- Btk (Bruton agammaglobulinemia tyrosine kinase)
- Card11 (caspase recruitment domain family, member 11)
- Cd6 (CD6 antigen)
- Cd79a (CD79A antigen (immunoglobulin-associated alpha))
- Cd79b (CD79B antigen)
- Cd81 (CD81 antigen)
- Cdh17 (cadherin 17)
- Cr2 (complement receptor 2)
- Dapp1 (dual adaptor for phosphotyrosine and 3-phosphoinositides 1)
- Dock2 (dedicator of cyto-kinesis 2)
- Ets1 (Ets proto-oncogene 1, transcription factor)
- Fgfr4 (fibroblast growth factor receptor 4)
- Hax1 (HCLS1 associated X-1)
- Ikzf1 (IKAROS family zinc finger 1)
- Il6st (interleukin 6 signal transducer)
- Klhl14 (kelch-like 14)
- Malt1 (MALT1 paracaspase)
- Nedd9 (neural precursor cell expressed, developmentally down-regulated gene 9)
- Nfkb1 (nuclear factor of kappa light polypeptide gene enhancer in B cells 1, p105)
- Nfkbid (nuclear factor of kappa light polypeptide gene enhancer in B cells inhibitor, delta)
- Niban3 (niban apoptosis regulator 3)
- Pepd (peptidase D)
- Pik3ap1 (phosphoinositide-3-kinase adaptor protein 1)
- Pik3cd (phosphatidylinositol-4,5-bisphosphate 3-kinase catalytic subunit delta)
- Pik3r1 (phosphoinositide-3-kinase regulatory subunit 1)
- Plcg2 (phospholipase C, gamma 2)
- Plcl2 (phospholipase C-like 2)
- Pnp (purine-nucleoside phosphorylase)
- Prkcb (protein kinase C, beta)
- Prkdc (protein kinase, DNA activated, catalytic polypeptide)
- Ptprc (protein tyrosine phosphatase receptor type C)
- Rac2 (Rac family small GTPase 2)
- Sema4d (sema domain, immunoglobulin domain (Ig), transmembrane domain (TM) and short cytoplasmic domain, (semaphorin) 4D)
- Sfn (stratifin)
- Spi1 (Spi-1 proto-oncogene)
- Themis (thymocyte selection associated)
- Tlr8 (toll-like receptor 8)
- Zeb1 (zinc finger E-box binding homeobox 1)
